GOCC_SUBCORTICAL_MATERNAL_COMPLEX
Homo sapiens, MSigDB 2026.2.Hs, GO cellular component

subcortical maternal complex

Exact source: GO:0106333

Members (7):
OOEP KHDC3L NLRP5 TLE6 NLRP2 PADI6 NLRP7
